Organism: Mus musculus
Source: Gene Ontology annotations
Aspect: biological process
Evidence codes: IEA electronic annotation

Genes annotated directly (1):
- Cartpt (CART prepropeptide): involved in, IEA

Further genes annotated to more specific terms (5):
Crhr1, Crhr2, Nr4a1, Nr4a2, Nr4a3

GO term: response to corticotropin-releasing hormone
Any process that results in a change in state or activity of a cell or an organism (in terms of movement, secretion, enzyme production, gene expression, etc.) as a result of a corticotropin-releasing hormone stimulus. Corticotropin-releasing hormone is a peptide hormone involved in the stress response.
Identifier: GO:0043435
Synonyms: response to corticoliberin stimulus; response to corticotropin-releasing factor stimulus; response to corticotropin-releasing hormone stimulus; response to CRF stimulus; response to CRH stimulus
Parent terms: is a response to peptide hormone
Child terms with annotated genes: cellular response to corticotropin-releasing hormone stimulus (5)
